GO term: AP-3 adaptor complex
Species: Rattus norvegicus
Database: Gene Ontology annotations
Description: A heterotetrameric AP-type membrane coat adaptor complex that consists of beta3, delta, mu3 and sigma3 subunits and is found associated with endosomal membranes. AP-3 does not appear to associate with clathrin in all organisms. In at least humans, the AP-3 complex can be heterogeneric due to the existence of multiple subunit isoforms encoded by different genes (beta3A and beta3B, mu3A and mu3B, and sigma3A and sigma3B).
Identifier: GO:0030123
Parent terms: is a AP-type membrane coat adaptor complex
Aspect: cellular component
Evidence codes: IBA biological aspect of ancestor; IEA electronic annotation; ISO sequence orthology

Genes annotated directly (10):
- Ap3b1 (adaptor related protein complex 3 subunit beta 1): part of, IEA
- Ap3b2 (adaptor related protein complex 3 subunit beta 2): part of, IEA
- Ap3d1 (adaptor related protein complex 3 subunit delta 1): part of, IEA; IBA
- Ap3m1 (adaptor related protein complex 3 subunit mu 1): part of, IBA
- Ap3m2 (adaptor related protein complex 3 subunit mu 2): part of, IBA
- Ap3s1 (adaptor related protein complex 3 subunit sigma 1): part of, IEA; ISO
- Ap3s2 (adaptor related protein complex 3 subunit sigma 2): part of, IEA; ISO
- ENSRNOG00000062839: part of, IEA
- Vps11 (VPS11 core subunit of CORVET and HOPS complexes): colocalizes with, IEA | part of, ISO
- Vps18 (VPS18 core subunit of CORVET and HOPS complexes): colocalizes with, IEA | part of, ISO

Genes annotated directly: part of, ISO (4):
- Vps16 (VPS16 core subunit of CORVET and HOPS complexes)
- Vps33a (VPS33A core subunit of CORVET and HOPS complexes)
- Vps39 (VPS39 subunit of HOPS complex)
- Vps41 (VPS41 subunit of HOPS complex)
